Bak1
Mus musculus, miEAA, miRTarBase mature

microRNAs (2):
- mmu-miR-125b-5p
- mmu-miR-29b-3p
